Gene list: Congenital thrombocytopenia
Species: Homo sapiens
Database: Enrichr library DisGeNET
Set type: genes associated with a disease
Resource: https://www.disgenet.org

Genes (14):
MPL, THPO, MASTL, NBEAL2, WAS, GNE, HOXA11, TUBB, CCR7, ANKRD26, GATA1, KIF15, PTPN11, MECOM
